Organism: Homo sapiens
Source: miEAA, miRPathDB GO Molecular function mature

microRNAs (3):
- hsa-miR-451a
- hsa-miR-335-5p
- hsa-miR-3191-5p

microRNA set: serine-type endopeptidase activity
